Gene set: 15374954-Table2
Species: Homo sapiens
Database: Harmonizome dataset GeneSigDB Published Gene Signatures
Study: PMID:15374954
Link: http://genesigdb.org/genesigdb/signaturedetail.jsp?signatureId=15374954-Table2
Set type: PubMedID
Association: gene-PubMedID associations by PubMedID of publication reporting gene signature
Measurement: association by data aggregation

Genes (23):
- ACLY (ATP citrate lyase)
- CA10 (carbonic anhydrase 10 (inactive))
- CAVIN1 (caveolae associated protein 1)
- GRN (granulin precursor)
- IGFBP4 (insulin like growth factor binding protein 4)
- JUP (junction plakoglobin)
- KRT13 (keratin 13)
- KRT14 (keratin 14)
- KRT15 (keratin 15)
- KRT19 (keratin 19)
- KRT20 (keratin 20)
- NME1 (NME/NM23 nucleoside diphosphate kinase 1)
- NMT1 (N-myristoyltransferase 1)
- RAMP2 (receptor activity modifying protein 2)
- SLC4A1 (solute carrier family 4 member 1 (Diego blood group))
- SMARCE1 (SWI/SNF related BAF chromatin remodeling complex subunit E1)
- STAT3 (signal transducer and activator of transcription 3)
- STAT5B (signal transducer and activator of transcription 5B)
- TOM1L1 (target of myb1 like 1 membrane trafficking protein)
- TOP2A (DNA topoisomerase II alpha)
- TUBG1 (tubulin gamma 1)
- TUBG2 (tubulin gamma 2)
- UBTF (upstream binding transcription factor)
